microtubule-based transport
Gallus gallus, Gene Ontology annotations

A microtubule-based process that results in the transport of organelles, other microtubules, or other cellular components. Examples include motor-driven movement along microtubules and movement driven by polymerization or depolymerization of microtubules.

Identifier: GO:0099111
Parent terms: is a transport
Child terms with annotated genes: epithelial cilium movement involved in extracellular fluid movement (7); transport along microtubule (106); microtubule-based protein transport (6)
Aspect: biological process
Evidence codes: ISS sequence or structural similarity

Genes annotated directly (1):
- GJA1 (gap junction protein alpha 1): involved in, ISS

Further genes annotated to more specific terms (112):
- A0A8V0YM68
- A0A8V0Z6U3
- ACTR10 (actin related protein 10)
- ACTR10L (actin related protein 10-like)
- ACTR1A (ARP1 actin-related protein 1 homolog A, centractin alpha)
- AP3B2 (adaptor related protein complex 3 beta 2 subunit)
- AP3D1 (adaptor related protein complex 3 delta 1 subunit)
- AP3M1 (adaptor related protein complex 3 mu 1 subunit)
- AP3M2 (adaptor related protein complex 3 mu 2 subunit)
- AP3S1 (adaptor related protein complex 3 sigma 1 subunit)
- ARHGAP21 (Rho GTPase activating protein 21)
- ARL8A (ADP ribosylation factor like GTPase 8A)
- ARL8B (ADP ribosylation factor like GTPase 8B)
- ARL8BL (ADP-ribosylation factor-like 8B-like)
- ARMC10 (armadillo repeat containing 10)
- BICD1 (BICD cargo adaptor 1)
- BICDL1 (BICD family like cargo adaptor 1)
- BLOC1S1 (biogenesis of lysosomal organelles complex 1 subunit 1)
- BLOC1S2 (biogenesis of lysosomal organelles complex 1 subunit 2)
- BLOC1S5 (biogenesis of lysosomal organelles complex 1 subunit 5)
- BLOC1S6 (biogenesis of lysosomal organelles complex 1 subunit 6)
- BORCS5 (BLOC-1 related complex subunit 5)
- CCDC103 (coiled-coil domain containing 103)
- CCDC39 (coiled-coil domain containing 39)
- CCDC40 (coiled-coil domain containing 40)
- CEP131 (centrosomal protein 131)
- DCTN2 (dynactin subunit 2)
- DLG2 (discs large MAGUK scaffold protein 2)
- DNAAF2 (dynein axonemal assembly factor 2)
- DTNBP1 (dystrobrevin binding protein 1)
- DYL1 (dynein light chain 1 cytoplasmic)
- DYL2 (dynein light chain 2 cytoplasmic)
- DYNC1H1 (dynein cytoplasmic 1 heavy chain 1)
- DYNC1I1 (dynein cytoplasmic 1 intermediate chain 1)
- DYNC1I2 (dynein cytoplasmic 1 intermediate chain 2)
- DYNC2LI1 (dynein cytoplasmic 2 light intermediate chain 1)
- FYCO1 (FYVE and coiled-coil domain autophagy adaptor 1)
- GRK2 (G protein-coupled receptor kinase 2)
- HAP1 (huntingtin associated protein 1)
- HIF1A (hypoxia inducible factor 1 alpha subunit)
- HNRNPU (heterogeneous nuclear ribonucleoprotein U)
- HSBP1 (heat shock factor binding protein 1)
- HSPB1 (heat shock protein family B (small) member 1)
- HSPB11 (heat shock protein family B (small) member 11)
- HTT (huntingtin)
- ICK (intestinal cell kinase)
- IFT122 (intraflagellar transport 122)
- IFT140 (intraflagellar transport 140)
- IFT172 (intraflagellar transport 172)
- IFT27 (intraflagellar transport 27)
- IFT43 (intraflagellar transport 43)
- IFT46 (intraflagellar transport 46)
- IFT52 (intraflagellar transport 52)
- IFT57 (intraflagellar transport 57)
- IFT70A (intraflagellar transport 70A)
- IFT74 (intraflagellar transport 74)
- IFT81 (intraflagellar transport 81)
- IFT88 (intraflagellar transport 88)
- KIF16B (kinesin family member 16B)
- KIF1A (kinesin family member 1A)
- KIF1B (kinesin family member 1B)
- KIF1BP (KIF1 binding protein)
- KIF28P (kinesin family member 28, pseudogene)
- KIF2A (kinesin heavy chain member 2A)
- KIF3A (kinesin family member 3A)
- KIF5B (kinesin family member 5B)
- LCA5 (LCA5, lebercilin)
- LCA5L (lebercilin LCA5 like)
- LOC100858984 (dynein light chain 2, cytoplasmic-like)
- LOC107050879 (kinesin heavy chain)
- LOC107051449 (beta-arrestin-1)
- LRRC6 (leucine rich repeat containing 6)
- MAP1A (microtubule associated protein 1A)
- MGARP (mitochondria localized glutamic acid rich protein)
- MREG (melanoregulin)
- NDE1 (nudE neurodevelopment protein 1)
- NDEL1 (nudE neurodevelopment protein 1 like 1)
- NEFH (neurofilament heavy polypeptide)
- NEFL (neurofilament, light polypeptide)
- NETO1 (neuropilin and tolloid like 1)
- OFD1 (OFD1, centriole and centriolar satellite protein)
- PAFAH1B1 (platelet activating factor acetylhydrolase 1b regulatory subunit 1)
- PCM1 (pericentriolar material 1)
- PEX14 (peroxisomal biogenesis factor 14)
- PURA (purine rich element binding protein A)
- RAB17 (RAB17, member RAS oncogene family)
- RAB21 (RAB21, member RAS oncogene family)
- RHOT1 (ras homolog family member T1)
- RHOT2 (ras homolog family member T2)
- RUFY4 (RUN and FYVE domain containing 4)
- SFPQ (splicing factor proline and glutamine rich)
- SPAG17 (sperm associated antigen 17)
- SPAST (spastin)
- SPG11 (vesicle trafficking associated, spatacsin)
- SSX2IP (SSX family member 2 interacting protein)
- STAU1 (staufen double-stranded RNA binding protein 1)
- STAU2 (staufen double-stranded RNA binding protein 2)
- SUN1 (Sad1 and UNC84 domain containing 1)
- SUN2 (Sad1 and UNC84 domain containing 2)
- SYBU (syntabulin)
- TCTEX1D2 (Tctex1 domain containing 2)
- TMEM201 (transmembrane protein 201)
- TMEM230 (transmembrane protein 230)
- TRAF3IP1 (ubiquitin specific peptidase 40)
- TRAK1 (trafficking kinesin protein 1)
- TRAK2 (trafficking kinesin protein 2)
- TTC21B (tetratricopeptide repeat domain 21B)
- VAMP7 (vesicle associated membrane protein 7)
- WDR19 (WD repeat domain 19)
- WDR34 (WD repeat domain 34)
- WDR35 (WD repeat domain 35)
- WDR60 (WD repeat domain 60)
